microRNA set: VPS11
Species: Homo sapiens
Database: miEAA, NPInter mature

microRNAs (23):
hsa-miR-331-3p hsa-miR-148b-3p hsa-miR-181a-2-3p hsa-miR-4290 hsa-miR-628-3p hsa-miR-3121-3p hsa-miR-1207-3p hsa-miR-1827 hsa-miR-4286 hsa-miR-3154 hsa-miR-31-3p hsa-miR-124-3p hsa-miR-345-5p hsa-miR-1183 hsa-miR-572 hsa-miR-506-3p hsa-miR-940 hsa-miR-1299 hsa-miR-373-3p hsa-miR-449c-3p hsa-miR-1909-3p hsa-miR-3153 hsa-miR-17-3p
